Organism: Homo sapiens
Source: DisGeNET, all sources
Class: Disease or Syndrome

Score 0.1 to 0.3 (1):
OGA

Score below 0.1, mostly text-mined (17):
HEXA, HEXB, GM2A, HHEX, HEXD, TPP1, CLN3, GLB1, IGFALS, STMN1, SMN1, SMN2, SNRPN, SOD1, SYN1, UGT8, SNURF

Disease: Gangliosidoses, GM2
UMLS: C0268274
